Organism: Homo sapiens
Source: KEA3, STRING library
Content: functional partners from STRING

Associated proteins (2759):
NTRK3 CAND1 INPP5J PIH1D1 KIF23 CDC14A WDSUB1 SETD7 STAMBP LGALS3 HCCS TNS1 ERCC1 CASP9 ABCG2 KCNIP3 PIP5KL1 H3C8 SGK3 FNBP1L WDR77 NTRK1 FOXN4 RAP2C MPHOSPH8
TGFBR1 AKT2 CD5 TADA1 CETN2 PROKR2 RASA1 GSK3A KIF9 CDK4 WNT3 EFCAB6 GLS2 TSC2 GRPR TBP CCR1 FOXF2 FGF2 CHD9 FOXI3 TMOD1 NEDD4 TAF5L VEGFB
WIPF3 NFKBIA IL2RB RELA PIK3CD RFX8 MAP3K7 ADRA1A ACTR3C CEACAM5 MMUT MAML2 SFRP4 HMOX1 PIP4K2B TCHP SMARCAL1 CTCF KRT19 TRIB3 LPAR6 FAM135B ID3 SETDB1 MYBL1
GHRH ULK2 ITSN2 KIF21B PPP3R2 KRT7 SMC3 GP1BA LTB4R2 ESS2 NECTIN3 MAST2 YBX1 IP6K2 STK38 DCAF10 ACTR8 PLK1 DNAJC27 USH2A SHC1 WRN PSCA ANKRD44 TIE1
DOCK2 TYROBP MAPKAP1 NPFF BMP2 DNAI4 ELF3 ARF6 WNT1 SLC2A9 ADCY8 TPCN1 IGHV4-38-2 PKDCC FYN FCGR3A MAPK1 WDR90 UGT1A10 CABP2 LIG1 LRRK1 FGFR4 UGT2B11 FKBP5
ARL16 ARAF LPAR1 SPTA1 FKBP15 HDAC10 DOLPP1 CDK12 MYL12A GAS6 PLAG1 IFIH1 MYL3 SUFU XIAP VSX2 ARL4D CABP4 RALA GP5 ABL1 MCM4 HARS2 IL5RA BRCA1
THRAP3 CDC45 FCGR1A SDHB MCPH1 SYNGAP1 KIF7 KIF5B PIK3C2A LRRFIP1 SHH UBE2V2 KANK1 IL2 CXCL8 ICAM1 CCR5 CALML3 HHEX MOV10 USF2 FGF10 ANKDD1B TBC1D4 CUL5
POTEB2 VPS8 GUK1 RRM2 EFNA1 MTBP FUBP1 PARP1 DCXR ATXN7 SETD2 MAP4K1 CREB3L2 XCR1 CDKN3 PIP4P2 TACR2 TRPM6 ORC1 EXOC5 LAT BCKDK NCK1 AKAP17A RASA2
SMARCB1 LAT2 ATG2B TNFRSF11A ING3 MAPK9 ACTR2 CALB1 WNT2 BRD3 UPF1 UBE2E3 PKM BRCA2 PARK7 SMYD1 MYC GATA4 SNX12 ERLIN2 STK35 SNX22 MAP3K4 MAF1 MUC1
GNA13 HDAC7 SEC62 CEBPB DNMT3A RASL11B MRO USP6NL CD80 MROH2B CCNI2 SETX LTO1 RASL11A INPP4A NPRL3 FXR1 NSD3 SUN2 TGM5 FGD4 PIK3R6 RFX7 TFCP2 VCL
SLPI AKT1 MCC LPAR4 SNX3 GAB1 NFATC1 DUSP4 CCNB2 FOXA2 BAG4 SLC67A1 SPI1 CCNJL FOXD4L4 LHCGR MEMO1 ETV5 ARID4A NFE2L1 TLK2 PDK3 XCL2 LCK VEGFA
MAP3K13 PTCH2 TAF9B RPS6KA3 ACSM3 STAT1 CDKN2B TAF10 PMS2 HTT GAB4 POTEG USF3 DNAJC6 RFX2 LGALS4 DUSP28 KLF4 MSH2 FOXO4 KIF26A H3C2 ZNF217 SMAD4 ERAL1
ANK3 NTS CTNNA2 IGHMBP2 FAT3 LRIG3 AGAP2 SDHC INPP5E FOXJ2 WDR37 ACTL6A FAR2 RPS6KA1 TPR CALML4 HBEGF SACK1A ARL9 PTPN13 ARHGEF5 FOXE1 MSTN RIMS2 GATA3
PXN RET CHP2 EIF4B FOXI1 FOXQ1 AK6 UROD GNB2 EMP1 DEFB103B FGF7 TRPM4 CDC37 DCC CYCS UBB BOLA2B WASHC4 TTC14 RIGI RIT1 RSF1 NCBP2 INPPL1
ETS2 PRKAG2 JUP MAP2K1 COG5 CIB1 FLNA OPA1 UBR5 SRMS KIF18B PAX8 UGT2B28 CAMK2G MITF BUB1 JAK1 TICAM1 MYL6B NEUROG1 CCL21 EML3 ACVRL1 RERGL IRAK4
TNS2 MSH4 ATP6V1B1 FANCD2 CLTCL1 ARL15 AVP STK32C KEL CASP8 FOXL2 HSD17B3 FGFR1OP2 PIK3CB UBR4 CDH13 CALU PRIM1 FGFR1 HNF1B SMAD9 KDR KIF2A STYXL2 STAT5A
GHSR ERBB4 PTGS1 BAZ2B ITGAV MYF6 MAPK6 WEE1 A1BG-AS1 PTCH1 HDAC6 MARK2 FKBP14 STUB1 ITGA5 ELOC CACNB2 AFF4 PI4K2A UGT2A3 FOXP1 EGR2 MAP4K2 MAPK3 UPK2
OLIG2 BAZ2A POLE CLDN7 VAV3 PLSCR2 MYL1 IKBKE TNFRSF1A WWTR1 ITGB3 OPN4 GAK RDX PPP4R3A HLA-DRA UGT3A1 ADCY7 NBN TAF6 USF1 DPYD SMPD1 U2AF1 BCL2L2
ARF4 SRGAP2 SHPRH CISH CDK16 PLCD3 LGALS7B ARF3 CSMD3 EIF2AK1 ASH1L BMPR2 ACTG1 FAS POLI ATG9A WNT3A MMP9 SLC2A13 FNDC3A DKK2 SERPINE1 IGFBP2 GNG8 TRIP10
IRGM LEF1 FOXC1 TNNC2 GRIN1 AKAP9 KLRC2 PLSCR3 RHEB CASK SEPTIN9 PTK7 ERBIN UPF3A EPCAM SOX9 THRB TP73 PIP5K1C PTS MYNN NPFFR1 RAB4B FOXG1 RSPO1
KMT2C FGR FANCG ZNF638 ARL10 EGF SLC2A14 LPAR3 NPRL2 INO80 WFDC1 CD247 PHF21B ING5 ACVR2A PGK1 E2F5 UGT1A3 CYP1B1 MAPK10 UGT1A5 TBXA2R PTPRD MYSM1 PIK3C2B
PRKG2 CD3D POTEM CHRM5 KRT5 RAB11FIP4 KRT8 ATM CLTC GPR143 RAD51C ACTRT1 NMRK1 CALM1 YWHAH NOTCH4 PTTG1 FOXJ1 TTK IFNA21 DUSP23 IGF2 PRKACB RBBP8 TERB1
TEK PRKAB2 BANF1 AURKB STK24 ACTBL2 PDE4DIP CDX2 MCM2 PHF7 DIP2C AIRE CDKN1A NANOG TRH LATS2 BCOR SBF2 TFG ITPKC STN1 SMAD3 ATG12 EMSY CDS2
RHOA PTH NTPCR KHDRBS2 HPCA FBXW7 MGAT5 MCM9 WDR33 SMARCA2 MSH5 CEP43 CRK GFRA2 MYO18A RNASEL HELB FOXR2 SYNE2 NMUR2 NOTCH1 FLT3LG ULK3 EPB41L1 H3-7
TBL1X CNOT1 CACNA1C ANKRA2 SPO11 BGLAP AURKC HPCAL1 VAC14 LIG4 CA9 DDX60L ZNF639 TSC1 GRN GCGR TRPM8 LAMA1 PIK3R4 JAK3 MGMT TNFSF11 ANGPT1 TACR1 PELP1
KNG1 KAT7 CDC25B ITGA1 ETV6 TOPBP1 TTI1 SRGAP2C MUC16 PCSK9 ITGA2 TNIK DDR2 CCDC6 FGFR2 FOXE3 ATRX PIM1 MYO18B UNC5B MCM8 CCNE2 ANXA5 RFX5 SRGAP3
SLC9A3 TEP1 BDKRB2 FANCM DUSP18 PGS1 CDA CALCA EHMT1 CCKBR ANK2 TERT MICAL2 CCNO FOXA3 ATP6V1F GRM5 IL10 FEM1C KIF4B TELO2 TCIM RPL8 KAT5 UGT1A8
WIPF2 CHRNA5 KITLG DLG3 REEP5 HELZ E2F2 FER GAST FNBP1 RAD54B TLE3 UGT8 PTPN11 AREG ARL14 MKI67 TACR3 MIB2 DHX58 FOXS1 AGT TRIB1 CDKN2A IL6
DDX3X SOX4 OGT PCNA PECAM1 EML4 GNA15 GAPDH LRRN3 CEBPA S100B GAP43 DPH1 E2F3 PPARG RBM15 ZEB1 CLXN HDAC8 ITGA4 ANKRD60 FZR1 NMU DROSHA KIF3B
CSNK2A2 RHOU ANKLE1 PRDM2 UCKL1 COPS6 KIF19 REV1 PRPF8 BCL6 RIPK4 FOXD4L3 MTAP RASGRP3 PLD6 EDN1 CD40LG EZH1 MAF PPP2R5A NACC1 MYO3A WASL TLR3 EHMT2
MLST8 CDKN1C MYL5 GNB5 IL12B COX8A S1PR1 MEN1 NKX2-1 PLCL2 GEN1 PDPK1 TRPS1 ASF1B RUVBL1 MAGI3 ITPR3 KRT20 MAP3K21 DEFB103A NGDN SGMS1 SHC2 RERG MAPK11
PRKCH MLLT3 EPS8 FOXN1 ATAD5 CDH2 KNSTRN UGT1A9 UGCG YEATS4 TIMELESS SNX30 MTFP1 PLCG2 MYL11 DMXL1 CSNK1E NGFR CDC14B ACKR4 FOXM1 MYL9 EPHB4 CCND3 PIK3R3
FGF12 HMMR CFH SYNJ1 BCR MERTK KDM1A RAB2B FLT1 RPS6KC1 CYLD ANKRD61 PLD1 EP300 ACTN2 HSD17B12 KRT18 CD8B KIF13B GRAPL SNX8 PHF21A SELE CD86 PDCD1LG2
FGF20 MDM2 EFNB1 GNGT2 MOSPD3 KLK3 FOXP4 ARF1 DUSP14 PLD2 IL2RA P2RY2 FKBP11 SMYD3 POLK OPCML ZNF595 CHGA CCNE1 PI4KA CDC7 KCNIP2 MON2 FOXN3 PDGFB
CSNK1A1L SMYD2 CD24 GSN NPSR1 ZGRF1 SLC2A1 LRRC59 P2RY10 BRDT PPP1R12A MRAS DUSP12 CTTN NPHS2 SSRP1 RAD54L RPS6KB2 KIF17 CXCR1 GLS IL12RB1 ACTL9 PDGFA PIP4K2A
CDC42 RALGDS CSF2RA PIP5K1A GNAQ KIF5A METTL14 ARL13B STYXL1 APLP2 ATG14 RASL12 AVPR1B KIF6 FEM1B ACKR2 EPHA5 DUSP3 PRKACG GATA2 EIF2AK4 PDK4 VEGFD EFNA5 ARHGEF6
RPTOR CHRNA3 KAT6A RPL5 PRKCI CERT1 TAF7L CDC20B LEP WDR38 MROH1 RPSA2 SNX10 GNAI3 MAP3K10 IGF1R UCK1 MAP3K8 RHOV HUNK SYNJ2 ITK GOLGA5 FKBP1A ADRA1D
GNA14 KANK3 TADA2B MSH3 PPP4R3B TG ADGRB3 CALM2 RAD51B RHOH CDC25C CXCL1 RFX6 VPS11 WDHD1 TRAF3 CLK4 UBE2L3 NFKB1 NCOA3 F11R PPP2R1A RRM1 INPP4B INSRR
GNRH1 NWD2 FGF16 HSP90AB1 MED23 ANKDD1A CRKL FIG4 CDK2 UVRAG RB1CC1 MYCL DUSP26 SMARCD1 KAT8 ZNF716 HDAC1 RRAS2 IL6ST AXIN2 CDH1 PTPRK GSTP1 MYD88 PTPN6
HSF2 TRIM33 TBX3 HIF1A ARL5B MECOM PRKX BMPR1A DUSP2 CDC73 EPHX1 SUCLG2 ARHGAP6 ZNFX1 WNT10A CYSLTR2 FOXO1 PHLPP1 PKN2 PPM1D IFNGR1 ULK1 PLSCR1 DOK3 ABL2
SP1 CYP1A1 BARD1 CD44 DDX53 TNFRSF10B ACLY COQ7 EPHA10 ATXN2 THBS1 TTN DSG2 CFLAR IL3 CABP5 DNTT FAIM CRIPTO TLR4 ARL5C PIK3CG RAD21L1 DNAAF2 SMARCA4
HDAC3 STK25 GABRB1 FGFR3 PIK3AP1 RSPO2 FBP2 TSPAN14 FCHSD1 PIM2 WDR62 CYP2A6 NCOA1 KRT4 NEB SNCA MAGI1 COPS5 SPAST SKIC8 MAP3K14 SLC29A2 ACTRT2 KAT2A TCOF1
CIB2 RHOT1 XRCC1 CREBBP DUSP6 KIF3C ARHGAP26 PDGFRA TNFRSF13C KLHL7 SMAD7 EP400P1 SQSTM1 COMT ITGA6 RAB11FIP3 ACVR1C SLC25A16 CHST14 PHLPP2 GPT2 CABP1 KMT2B CD19 RNASE3
HLTF APC DIRAS1 FGD3 RAF1 STK40 P2RY11 ZNF777 FGF3 CDS1 TIRAP VLDLR ATF2 CDC42EP3 SPRY2 QRFP SH3KBP1 SRPRB CXCR4 CHKA MCHR2 UBE3B REV3L RAD51 ANO1
H3C11 BRD2 TEN1-CDK3 KIF21A CD3G NRBF2 WIPF1 NR0B2 TPTE2 STAG2 EGR1 ANAPC1 KIZ TRAT1 CDC42BPG F2R KIF1A PTK2 TCF20 USP7 PALB2 KEAP1 CETN1 XPA DMWD
PDK2 GUCA1A RAP2B ACTR3B BRWD1 MDK IRF1 CGA RANBP2 LEKR1 IGLL5 PSMC3IP GDF11 VPS54 CRABP1 FES ETV1 EPHA6 CXCR2 HDAC2 BDNF PIF1 PIP4K2C SERPINA1 RBM10
LZTR1 HNF4A NTN1 CD79A H3C3 EPC2 TAF12 ZEB2 GART MUS81 EIF4E3 RPS6 CHD7 VAPA FZD3 CAMLG GNA11 TRPM2 PLCB1 RAD18 UGT3A2 HRAS ARL8B FAR1 GCN1
H3C7 COP1 NCOR2 FOXF1 GNG4 MCHR1 KIFC2 UQCRFS1 CCND1 ARL3 KCNIP4 ADCK2 SMARCA5 DDIT4 VPS52 CHEK2 RABL2A KL ACTR10 MRGBP PTPDC1 CRP PLAU BRWD3 CDKN2C
NEK6 GRP ACTL7B NEK10 TNKS2 PIK3R5 TET2 IGBP1 NEDD4L FKBP2 SETD1A TRPM1 ITPR2 NOS3 FZD10 EREG RFC2 GNAI2 KCNA3 HPCAL4 MYBL2 ERCC4 UCK2 TGFA INSR
SYK ARL1 WDFY2 TRIM21 JAZF1 FGF22 HARS1 EPHB3 TBK1 ABI1 FKBP1C KISS1 IFNA17 SYP POTEH SDC1 PPP1R42 TBPL1 SOD2 NGF TECR FOXD4L5 NMB FAT4 CTLA4
VSNL1 WDR26 ACVR2B AKT1S1 EPM2A RASL10B SMCHD1 AXL CACNB1 SLC29A3 HGF USP32 MLLT1 PASK MPO RASD2 CUL3 MCM3 YES1 GLI2 ACVR1 ARF5 MMP7 LGI1 DDR1
CREB1 HDAC11 UGT1A7 PTGS2 HCRTR2 ICOS VPS39 CUX2 GH1 CCNL1 CD3E GPR65 DMAP1 KAT6B RAC1 YWHAZ CLDN18 ADCY3 CLDN4 NF1 PRKCQ XPO1 TAF3 CHD1L FCER1A
SMG1 ARFGEF1 PTEN HCK NPHS1 ARHGAP22 IDH1 SETBP1 TSHR ZMYM3 GRAP SLC34A1 VAPB NFIB NMRK2 F2RL2 AR CDK15 BIVM-ERCC5 ARL17A CHTF18 EIF4EBP1 THBS2 HTR2A RASD1
BLM UBC YWHAG BAZ1A PLCZ1 SFTPA2 UGT2B10 AFF2 MED12 GNG7 SHANK1 DERL1 APP ERRFI1 AMHR2 SFRP1 TBL1XR1 EXO1 UBR3 SOS2 MCF2 DNAH5 GGT1 PPP3R1 PTPN22
PLCB4 RAB12 SAXO6 BECN1 SLC26A3 RHOBTB2 CDK8 KIF13A UBE3A RRAGB UNG HK1 PDIK1L ACBD3 RASAL1 OVCA2 KIFC3 EDN2 RHOB ZAP70 SLC25A39 FOXJ3 EP400 RAB5A ELMO1
MYL6 MAPKAPK5 AMER1 COX11 KRAS NMBR LRP1B ARL5A LIMCH1 FEM1A UNC13C KIF20A MMP12 EIF4E1B CSNK1A1 MYCN ANKAR PBRM1 CCK IGF1 GUCA1B BCL3 SNAI1 BRS3 LGR5
UBE2S BPTF MIF KIF25 IGHV3-11 NTRK2 EDNRA CDK7 ARHGEF15 U2AF1L4 PAX2 KLRD1 FUS ZMYND15 FOXH1 DAPK1 ESR1 EPHA4 ERBB2 IMMT ZFAND4 STK32B NTSR1 CLK1 MAFA
BIRC5 PLCD1 MAPK14 RABL2B CASP2 MOV10L1 CAMK2D PLCH1 STAT3 ADCY1 PHF3 E2F6 MPP3 QRFPR JAG2 AXIN1 IP6K1 NCALD DIRAS2 ACACB RBSN TLR8 EFCAB3 AVPR1A DUSP19
GNB4 IFT80 TAF7 PLCL1 KIF16B GPRC6A BMPR1B TWNK RIT2 SPATA21 ACTB BIRC2 MAP2K5 RRAD UGT1A6 CCNP TLR5 APOBEC3B A1BG FOXD1 MARK3 XBP1 CORO1C F2 EPC1
GP9 YARS1 BMI1 MAP3K3 MACROD2 CCL27 ERCC2 NRTN ARID1B RAD52 SNX11 PIM3 STK11 ZYX AURKA ITGB1 RPL11 OXT KIF1C ALDH1A1 DEPTOR GDNF DAXX FN1 SLC4A7
FOXK2 MCM10 CTNND1 EFNB2 ARHGEF1 EFCAB13 TRAF2 RFX4 FGF19 PCBP1 FKBP1B TNF CDC20 SOCS1 ETS1 WDTC1 NAT1 IL23R ADAM17 PRKAA2 ANKRD11 MAP4K5 PPP2R5D LIG3 ARHGEF7
SIL1 STMN1 CAMK2B MATK MED21 MC1R CASP7 WT1 CCND2 CASP6 PVALB KIF2B LPAR5 PPRC1 CT55 FRS2 NEK2 GNG2 KIF4A HELLS HELZ2 RHOQ NEDD8 GGTLC3 ACTL6B
SRGAP2B STARD9 RHEBL1 EZH2 POTED LSP1 SIN3A ZSCAN26 FFAR4 FASN CTNNB1 FLT3 TYMS NFKBIB MYL2 CYP17A1 TAC1 EIF3F SCUBE2 RAD54L2 KCNMB3 SLC5A5 FEN1 FOXD3 FGF23
NFKB2 H3C12 ANKRD46 MCM5 SKIL EPHB1 SHC3 TNS3 RRAGC FGF6 PPP2CA MSN GSTM1 ADH1C SMYD4 NSD1 UPF2 NAA10 FKBP6 RIPK1 ITGA2B GRB10 STYX MST1R CALML5
CDK17 KCNIP1 MRE11 PTAFR E2F8 SGK1 FGA ESRRB SMUG1 RUBCN EFCAB7 SYNE1 ATP2C1 CCR10 HMGA2 TRAF7 PSMD7 OCRL TPTE COL1A2 YY1 DDB2 FAT1 RASA4 E2F7
CDC25A PDE6B ARL17B GPR68 EPS8L3 ROCK2 CENPC UTS2B CDK3 CD274 PDK1 CD74 WNT2B KDM5B ATP7A TRRAP ITPKB CACNA1G VPS53 TRAPPC8 MCCC1 RPS6KB1 KRT17 RAD51D EXOC2
POLR2A RND3 IKBKB IL6R UBE2V1 ATF5 CYP19A1 USP8 ATP11B TSSK6 ITGB4 DUSP21 CDC27 FOXL1 DUSP5 JAK2 EPHA2 ENOX2 LPAR2 NF2 PPP2R2A RAD50 CTTNBP2 ELAPOR1 ACVR1B
ACTL10 PLCH2 ETF1 EIF5A2 PTP4A3 LTA MIB1 HTR2C IQGAP1 RPA4 PROS1 STRN DGKZ ARL4A CD68 BCL2 APOE ZNF703 EPS8L2 PPP2R2B GPR132 KDM3A NRG4 MC4R FBH1
ACTC1 PIKFYVE KIT AKT3 WAC FANCC CCNG2 IL4 SETDB2 PRKCA ASB7 RHOBTB1 ASF1A SESN3 COMP SLC34A2 SMAD2 TLN1 OCM TBX1 PPP1R12C GNGT1 KMT2D EIF3H GNB1
NXPH2 SPP1 MYH11 KAT2B RAI1 ING1 CD8A RECQL DUSP16 HLA-B CDK1 MYL4 ING4 KMT5A SPARC NCOR1 WDCP FKBP4 GLIS2 ARL11 RUNX3 TLR2 EML5 FGD1 LAPTM4B
RHOG ACTN1 ANXA1 CHD3 COL1A1 LRRK2 GNRH2 ATXN2L APPL1 CDK9 TSSK4 XRCC5 HLA-DRB1 CETN3 PRPF3 OBSCN SNX1 PTPRG ESR2 BCAS3 PIK3IP1 ZDHHC1 RAG1 SH2D2A ANKRD42
TOP2B TAC3 NQO2 WIF1 OCM2 ACTA2 RRAS HLA-E RIOK2 TRIM24 CD2 PREX2 KIF27 UBE2K MYL10 POTEE KIF24 SNAI2 GUCA1C INS TADA3 DRC8 MCM7 RAB39A SHANK2
FRK MAP2K7 GPR17 REM1 PRKCD UGT2A2 KIRREL1 ANKRD65 E2F4 FOXP3 TNS4 PPP2R5E RHOBTB3 EFR3A PRMT5 XRCC6 STAT5B FFAR2 GAB2 SRCAP CDH10 ZBTB11 UNK RHOT2 MAPK15
SKP2 SETD1B NQO1 CALN1 PPP1R3A BAD XCL1 ILK IGF2R RABGEF1 SFN LOX PBK FOXN2 CHD8 NCS1 SCGN DCLK1 IL1RAP CTNNA3 TOP3A STK32A RASSF2 MSH6 SIN3B
PPM1H CHRM3 ATG13 FMN1 VEGFC RHBDL3 PNPLA6 NPS FOXD2 WDR59 FOXR1 CKAP5 BRD8 ACTG2 KIAA1549 POTEJ GADD45A RAB11B FGF4 KIFC1 MCMDC2 SGF29 SHOC2 YEATS2 RAB2A
KIF1B PLPP5 ERAS H3C1 SPOP ZNF750 SLC9A9 ECT2 CACNA1D ATG3 PAX7 DUSP1 ANKEF1 TBL2 ATXN7L1 ING2 CIB4 FGF9 MYL7 ARL8A NEMF SUMO1 WWOX FCGR2A BLK
LLGL1 RAB11A H3C4 MYH9 RECQL5 DDT TADA2A MAP3K9 IL3RA NFE2L2 TAF5 F2RL3 ITSN1 CLK2 TRPM3 ASXL1 H3-3B THRA KIF14 LCN2 ARID4B FYRD1 PRR5 PPP3CB TNNC1
BCL2L11 ACTR1B PRDM10 ZNF648 NOTCH3 NIPBL IRS2 LAMC2 TWIST1 INPP5K DAPP1 NSMCE2 UBTF BRAF KLHL6 APEX1 DDX5 HRH1 DNA2 FANCA CABP7 STAG1 RPS6KA6 PEG3 PRKCE
UPF3B ESPL1 ITGAL HACE1 NOTCH2 PHIP FAT2 GNG12 SOS1 CCNA1 KDM5C FKBP8 BCAR1 GNRHR RCVRN GINS2 ACTR1A PLEC RALB ATG7 NMS MYO10 TIAM1 ROCK1 ITGB2
ZFHX3 IHH DIRAS3 GP1BB PLEKHA6 PCLO FKBP3 SSH3 NRG1 PPP6C BTC RHOD EWSR1 ANKFY1 FCER1G ATAD2B NPM1 MLN EIF4E SOX2 KLF5 DUSP29 VPS16 RRM2B EIF4EBP2
DHCR24 BLNK CCNB3 CD2AP RPS6KA2 ATP6V1B2 RPIA EPS8L1 MS4A2 CHRM1 LIMK1 FABP7 ADAP1 CARD11 PI4KB PPP2R5C CALML6 AIF1L AACS AMH IFNA2 CTNND2 LAMA5 SMPD2 BAP1
TFDP3 KIF22 ERVW-1 FHIT MYO3B JUN RPL22 CCR2 GREM1 MYLK2 PMAIP1 NCOA2 HIPK2 NRARP MAPK13 RFC5 YWHAE SUPT3H APLNR SLC6A4 CBL ADRA1B PGM1 ACTRT3 BMP4
RAC3 RASSF1 ANKS6 ORC2 SMC1A RELN VPS18 TCF7L2 ARTN DVL3 IRF7 POLA1 ELANE IL1R1 PIK3C3 PI3 BICRA ARRB1 RAB42 CCNF KDM5A MED7 MEIOB IP6K3 PTGFR
MPND MFN1 GNB1L FOXO6 REC8 RAC2 TNFSF10 UBBP4 PKN1 EIF1AX MAP3K2 PRKAR2A EPHA1 SDC2 GSK3B RRAGD RHOJ XRCC3 EML1 AGFG1 NR3C1 IRS1 SETMAR CHUK TAF1L
RYR2 CSF2RB TOX3 WDR72 GAPVD1 EFCAB9 PSMC2 PKHD1L1 TSSK3 LIN7C TREM2 FLCN RAP1B PRKAB1 ATCAY CECR2 ITGAE GPX1 ZNF407 JAG1 SAA1 PTPN1 NRAS FOXP2 CCNB1
ETV4 IL2RG CYTIP SERPINA4 KIF15 SNX7 PRF1 RND2 TBPL2 FOXK1 SUV39H2 SSH1 TNK2 TYK2 RIPK2 PRKDC TIMP3 SKP1 ATR CHFR WDR18 EPHB6 ADRB2 PPP3CA LGALS9
UGT2B7 GABRA6 NWD1 TNFRSF1B PIK3R2 KIF5C KIDINS220 RECQL4 PRKCZ TSEN54 CHD6 IDH2 EDN3 RUNDC3A KLHL24 SAMD1 EML2 TOP2A STK33 GEM BRCC3 SNX2 MEAF6 MDM4 ERCC6L2
UTS2R FOXI2 POLD1 TFDP1 ARID5B ZRANB3 POTEI FKBP7 PUM2 CSF1 WHR1 ARHGAP4 LAMB1 GPR39 ANKHD1 BAZ1B TSSK1B UGT2B4 IL1B G2E3 CYTH2 FOXD4L6 CACUL1 PLCD4 CDKN1B
GRK2 IPMK RB1 RAD17 GPN2 RASL10A FOXD4L1 GMDS TAF1 KLF6 IGF2BP3 TRHR CXCR3 FASLG AKAP13 CHP1 DMBT1 RNF43 HK2 BCL11A CD28 CEACAM1 LSM1 ERCC5 EDNRB
HDAC9 HLA-A STARD3 PRKAR1A IRAK1 F2RL1 YWHAB KLLN PGR BIRC6 SESN1 DMC1 ALK CENPE HCST ZNF654 WNT5A GCG EPHA3 ACTN4 IRF6 SMYD5 RTCA ANK1 MICAL3
CD34 LATS1 PIP4P1 NDRG1 RAD1 DUSP9 ERBB3 KANK4 CIB3 KIF3A DDX60 DUSP8 GGT2P PUM1 MAX POU5F1 RARB CSNK1D NTF4 FLRT1 ARFGEF2 NFAT5 DUSP10 DLG1 WDR5
FCGR1BP PIH1D2 VIM RNF183 MLNR AGTR1 TAF6L NAT9 FGF18 FOXO3 APAF1 CBLB ERICH6B PSPN HTRA1 THPO DVL2 FOS SF3B5 MAP2K2 ZMYM2 S1PR2 TP63 CALB2 ITGAM
VDR RUVBL2 TEC TRAF6 ARHGEF16 DLL3 SUCLG1 P2RY1 HIC1 CA5B ACKR1 DNM3 DAB1 YWHAQ HDAC4 MMP2 AIF1 PMS1 CCNG1 SDHD RFC3 NHERF1 CSF1R EFR3B MXRA5
SAMTOR EFCAB11 PI4K2B SLC29A1 MAP4K3 BMX GNAS NUMB HDAC5 WDFY1 ITPR1 SMO CHD5 REM2 MOSPD1 GNG13 MAPK12 ADAM29 RND1 ARID2 ARL6 CASP3 MAST1 DNM1L LYN
MAPK7 VAV1 PLEKHA5 TANC1 KIF20B IRS4 FOXD4 CD63 HCRTR1 KSR1 KSR2 WDR17 CACNA2D1 FOXC2 PDCD1 MAP1LC3B CHD4 PHF11 P2RY6 KIF26B UHMK1 PPP2R1B UGT2B15 MCL1 GRM8
OSBPL8 FCGR3B MICA CLIP4 SCAF11 PAX5 PLCG1 MUTYH GLI3 IL4R NAA11 TP53 MTDH ASCL4 USP10 BCL2L1 MAP2K3 SUV39H1 HSF1 EPB41 CSK KIF2C CDH17 NMUR1 LCP2
PRKAA1 TGFB1 GNG11 LRRC61 CTSL RAP1A FCHSD2 RFX3 PLCB2 BTK CCNA2 PAK4 RRAGA CHCT1 ALB RASGRF2 GUCY2F BAG3 NAPSA USP9X CALM3 AFDN ERCC6 CYTH3 MEST
ABCB1 FKBP10 EZR RHOC TTC28 ADAM9 CCNI PRKG1 CDC42BPB PDCD4 ACTN3 PTPRB B2M KTN1 H3C6 TIPIN ERH TRIB2 PGF PIK3C2G OXTR SRGAP1 ALDH16A1 ARL4C MAP3K1
POLH GALNT12 TNKS IFT122 MTOR NRG2 KIF11 CHEK1 RIOK1 RARA SPEN ANKRD27 MAPK4 TPM3 CAT PLCE1 NTSR2 MAST3 EIF2AK3 ZHX2 CUX1 FOXA1 RAB33B EIF4E2 PROM1
DUSP22 MUC6 ADGRL3 CDK14 RFC4 RBL2 PSMD14 SPOPL PTK6 DNMT1 RAP2A CTNNA1 TOP1 INPP5D SIK1 DECR1 STK38L CHD1 EPHA7 CCR7 CPSF6 PAX3 TXK GLI1 SMC4
H3C10 PIP5K1B GNAO1 FZD9 DOK2 POTEC CASR APBA1 FFAR1 BRD4 EML6 BCAT1 PIK3R1 DCUN1D1 CAPN1 H3-3A DVL1 GRM1 SSH2 TMPRSS2 MUC4 RAB4A PTGER1 SLC2A4 ADCY2
TESC VAV2 TWSG1 NEDD9 GUSB UGT2B17 GRB7 ROS1 GZMB THEM4 MYL12B INVS ERCC6L TRPM7 CUL1 TGFBR2 KISS1R SGK2 EIF4A2 NES LONRF2 PLA2G6 GATA6 PMCH IDE
HSDL1 CXCL12 ARPC1A SNX4 NPFFR2 MLH1 IFNG SLF1 PRKCB ADCY9 H2AX NFKBIE PTPN12 ITCH TTR SESN2 DEPDC5 NCBP2L TSSK2 DUSP7 PRKN SMARCA1 AGO2 ACTR3 IL23A
EGFR MELK KLB KANK2 PREX1 TACC3 TRIM23 FGF13 FPR2 PTK2B NCOA4 BIRC3 PROK1 GFRA3 CDKN2D HCRT PSMA3 UGT1A1 CPLANE2 KDM6A MAP2K4 PRKACA EIF4G1 SOD1 YAP1
CYSLTR1 CUL2 PTPN2 CSF2 GPR4 ABCE1 AK9 CDK6 ANKRD49 ASPM TERF1 POTEF NRG3 SRC WDR20 NSD2 TRPM5 LIN7A DICER1 MAGI2 IGFBP3 SOCS5 CSNK2A1 PAX6 ANKRD53
GFRA4 TYRO3 PIDD1 PLEK ACTL7A NTF3 MPL ATG5 SUPT20H NRDC CD79B LTB4R KMT2A KIF12 GHR FGF1 SAG PHF6 E2F1 DUSP13B SULT2B1 RAB14 CUL4B LDHA BACE1
IL5 TRARG1 HSP90AA1 CYP2E1 RAG2 PDE3B SIRT5 ZNF670 TNFRSF4 CD4 ZNF335 NIM1K AFP LIFR RPA2 TACC1 MCM3AP FKBP9 LGALS7 RAB39B GRB2 NLGN3 GNG5 ARID1A EVA1A
FFAR3 RICTOR KIF18A JUND GNB3 APOB FLT4 THOP1 RBL1 IARS1 RHOF PINK1 PTPA MCM6 INPP5F NOP53 AGTR2 KPNA5 STAMBPL1 WDR7 MLH3 ACTA1 ACTL8 TP53BP1 RAB25
GFRA1 CDC6 GNAI1 CSMD1 SS18 KRT14 PROK2 GNG3 UGT1A4 MAPK8 UTS2 SIRT1 HTR2B MET SUGT1 NLN BOLA2 DUSP15 CORT MAP3K11 BDKRB1 LMOD1 NHERF2 KCNAB1 MT-CO1
MAP3K19 ADCY5 HSPA4 ENOX1 PDGFRB PKN3 WAS EPHB2 ERN1 ANGPT2 PLA2G2A GRIN2B HNRNPL INPP5B ANKMY2 SACM1L PTPRC PLCB3 MRAP CAV1 SLC7A11 RAD21 TTC3 CAMK2A CCKAR
GRAP2 VTN CD40 CFAP44 FADD GNG10 CDK18 RPA1 DNAJB14

Kinase: PIK3CA (phosphatidylinositol-4,5-bisphosphate 3-kinase catalytic subunit alpha)
